# PMC10815231__F4

Organism: Homo sapiens
Source: Harmonizome dataset PFOCR Pathway Figure Associations 2024
Set type: pathway
Association: protein-pathway associations extracted from figures in published literature
Measurement: association by literature curation

Graphical summary of the mechanisms of action of miRNAs and lncRNAs in DKD (Pathway Figure Optical Character Recognition, )

Genes (11):
NOX4, EGR1, LIN28A, STAT3, EDEM3, FTO, ACR, MTOR, FIS1, ROCK2, RAB3B

Study: PMC10815231
Link: https://pfocr.wikipathways.org/figures/PMC10815231__F4.html
